cataract 5 multiple types
Mus musculus, Rat Genome Database disease ontology annotations

A cataract that has material basis in heterozygous mutation in the gene that encodes heat-shock transcription factor-4 (HSF4) on chromosome 16q22.

Identifier: DOID:0110255
Synonyms: CAM; Cataract, Marner Type; CTM; CTRCT5; early onset cataract; HSF4-RELATED DISORDER
Parent terms: is a autosomal dominant disease; is a cataract
Evidence codes: IAGP association of genotype and phenotype; ISO sequence orthology

Genes annotated directly (3):
- Nol3 (nucleolar protein 3 (apoptosis repressor with CARD domain)): ISO from OMIA PMID:10668810
- Hsf4 (heat shock transcription factor 4): IAGP from MouseDO; ISO from CTD; ISO from OMIM; 1 more
- Gfer (growth factor, augmenter of liver regeneration): ISO from ClinVar PMID:28492532
